Pathway: Assembly and cell surface presentation of NMDA receptors
Species: Rattus norvegicus
Database: Reactome, Enrichment Map gene sets
Identifier: R-RNO-9609736.1
Note: members projected from human orthologs

Genes (6):
Grin2c, Grin3a, Grin2a, Grin2d, Grin2b, Grin1
